Compound: KINASE INHIBITOR
Species: Homo sapiens
Database: DGIdb

Targets (15):
- PRL (prolactin): NCI
- CDKN1B (cyclin dependent kinase inhibitor 1B): NCI
- GFAP (glial fibrillary acidic protein): NCI
- ABCG2 (ATP binding cassette subfamily G member 2 (JR blood group)): NCI
- FLT3 (fms related receptor tyrosine kinase 3): NCI
- F2R (coagulation factor II thrombin receptor): NCI
- HSPA4 (heat shock protein family A (Hsp70) member 4): NCI
- TSHB (thyroid stimulating hormone subunit beta): NCI
- AGT (angiotensinogen): NCI
- NFE2L2 (NFE2 like bZIP transcription factor 2): NCI
- CD86 (CD86 molecule): NCI
- NOP2 (NOP2 nucleolar protein): NCI
- CD40 (CD40 molecule): NCI
- NR4A1 (nuclear receptor subfamily 4 group A member 1): NCI
- FST (follistatin): NCI
